polyamine oxidase (propane-1,3-diamine-forming) activity
Arabidopsis thaliana, Gene Ontology annotations

Catalysis of the reaction: spermidine + O2 + H2O = 4-aminobutanal + propane-1,3-diamine + H2O2. Weak activity on N(1)-acetylspermine and spermine.

Identifier: GO:0052900
Parent terms: is a polyamine oxidase activity
Aspect: molecular function
Evidence codes: IDA direct assay

Genes annotated directly (1):
- PAO3 (polyamine oxidase 3): enables, IDA PMID:36768644
